# positive regulation of Ras protein signal transduction

Organism: Gallus gallus
Source: Gene Ontology annotations
Aspect: biological process
Evidence codes: IBA biological aspect of ancestor; IEA electronic annotation; ISS sequence or structural similarity

Any process that activates or increases the frequency, rate or extent of Ras protein signal transduction.

Genes annotated directly (2):
- SHOC2 (SHOC2, leucine rich repeat scaffold protein): involved in, IBA; IEA; ISS
- NTRK1 (neurotrophic receptor tyrosine kinase 1): involved in, IEA; ISS

Genes annotated directly: involved in, IEA (9):
- IGF1 (insulin like growth factor 1)
- NOTCH1 (notch 1)
- FGF10 (fibroblast growth factor 10)
- MMD2 (monocyte to macrophage differentiation associated 2)
- NOTCH2 (notch 2)
- PICALM (phosphatidylinositol binding clathrin assembly protein)
- NGF (nerve growth factor)
- RASGEF1A (RasGEF domain family member 1A)
- RASGRP1 (RAS guanyl releasing protein 1)

Identifier: GO:0046579
Synonyms: up regulation of Ras protein signal transduction; up-regulation of Ras protein signal transduction; upregulation of Ras protein signal transduction
Parent terms: is a regulation of Ras protein signal transduction; is a positive regulation of small GTPase mediated signal transduction
Regulates: positively regulates Ras protein signal transduction
